Disease: gelatinous drop-like corneal dystrophy
Species: Danio rerio
Database: Alliance of Genome Resources disease annotations
Description: An epithelial and subepithelial dystrophy that is characterized by severe corneal amyloidosis leading to blindness and that has material basis in homozygous or compound heterozygous mutation in the TACSTD2 gene which encodes the monoclonal antibody-defined, tumor-associated antigen GA733-1, on chromosome 1p32.
Identifier: DOID:0060449
Synonyms: amyloid corneal dystrophy, Japanese type; CDGDL; Corneal amyloidosis; GDCD; GDLD; GELATINOUS DROPLIKE CORNEAL DYSTROPHY
Parent terms: is a autosomal recessive disease; is a epithelial and subepithelial dystrophy; is a lattice corneal dystrophy
Evidence codes: IEA electronic annotation

Associated genes (2):
- epcam (epithelial cell adhesion molecule): implicated via orthology, IEA based on TACSTD2 (Hsa)
- clu (clusterin): marker via orthology, IEA based on CLU (Hsa)
